Organism: Homo sapiens
Source: GenCC gene-disease validity submissions

Genes (311):
- ACTL6A: strong (autosomal dominant, PanelApp Australia) PMID:28649782 PMID:31994175
- ADCY5 (adenylate cyclase 5): strong (autosomal dominant, G2P); strong (semidominant, PanelApp Australia) PMID:22782511 PMID:24700542
- ADD1: strong (semidominant, PanelApp Australia) PMID:34906466
- ADRA2B (adrenoceptor alpha 2B): limited (autosomal recessive, G2P) PMID:21937992
- AGMO: strong (autosomal recessive, PanelApp Australia) PMID:31555905
- AGO3: limited (autosomal dominant, PanelApp Australia) PMID:25271087
- AGPAT3: moderate (autosomal recessive, PanelApp Australia) PMID:37821758
- AJAP1: strong (autosomal dominant, PanelApp Australia) PMID:38985877
- AKAP6: moderate (autosomal dominant, PanelApp Australia) PMID:28600779
- ANK2: limited (autosomal dominant, G2P) PMID:22542183 PMID:25356970
- ANK3: strong (semidominant, PanelApp Australia) PMID:23390136 PMID:28687526
- ANKS1B: limited (autosomal dominant, Ambry Genetics)
- ANO4: strong (autosomal dominant, PanelApp Australia) PMID:38744284
- AP1G1: strong (semidominant, PanelApp Australia) PMID:34102099
- AP2S1: moderate (autosomal dominant, G2P) PMID:33057194; strong (autosomal dominant, PanelApp Australia) PMID:3204769 PMID:23222959
- ARF3: moderate (autosomal dominant, G2P) PMID:36369169; strong (autosomal dominant, PanelApp Australia) PMID:34346499 PMID:36369169
- ARHGAP35: moderate (autosomal dominant, Ambry Genetics); definitive (autosomal dominant, G2P) PMID:28641477 PMID:33057194; strong (autosomal dominant, PanelApp Australia) PMID:33057194
- ARHGEF40: limited (autosomal dominant, Ambry Genetics)
- ARL14EP: limited (autosomal recessive, G2P) PMID:21937992
- ARX: strong (x-linked, PanelApp Australia) PMID:14722918 PMID:28150386
- ASCL1: limited (autosomal recessive, G2P) PMID:21937992
- ASTN2: moderate (semidominant, PanelApp Australia) PMID:27138430 PMID:28940097
- ATAD2B: moderate (autosomal recessive, PanelApp Australia) PMID:39313616
- ATG12: moderate (autosomal recessive, G2P) PMID:41895291
- ATG4D: limited (autosomal recessive, G2P) PMID:36765070; strong (autosomal recessive, PanelApp Australia) PMID:36765070
- ATP1A1: strong (autosomal dominant, Ambry Genetics)
- ATP2B2: strong (autosomal dominant, Ambry Genetics); strong (autosomal dominant, PanelApp Australia) PMID:37675773
- ATP6V0A1: strong (semidominant, PanelApp Australia) PMID:30842224 PMID:33057194
- ATP6V1B2: strong (autosomal dominant, Ambry Genetics)
- ATP6V1C1: limited (autosomal dominant, Ambry Genetics); limited (autosomal dominant, PanelApp Australia) PMID:39210597
- ATXN2L: moderate (autosomal dominant, PanelApp Australia) PMID:33057194 PMID:33283965
- BANF1 (barrier to autointegration nuclear assembly factor 1): limited (autosomal dominant, PanelApp Australia) PMID:21549337 PMID:32783369
- BAZ2B: strong (autosomal dominant, Ambry Genetics); limited (autosomal dominant, G2P) PMID:31999386 PMID:37872713; moderate (autosomal dominant, PanelApp Australia) PMID:25363768 PMID:28135719
- BDH1 (3-hydroxybutyrate dehydrogenase 1): limited (autosomal recessive, Ambry Genetics)
- BHLHE22 (basic helix-loop-helix family member e22): strong (autosomal dominant, PanelApp Australia) PMID:39502664
- BICD2: strong (autosomal dominant, PanelApp Australia) PMID:23664116 PMID:23664119
- BLOC1S1: strong (autosomal recessive, PanelApp Australia) PMID:33875846; moderate (autosomal recessive, ClinGen) PMID:20015953 PMID:25183008
- BRSK2: strong (autosomal dominant, G2P) PMID:30879638; strong (autosomal dominant, PanelApp Australia) PMID:30879638
- CACNA1E: moderate (autosomal dominant, Ambry Genetics)
- CACNA1G: limited (autosomal recessive, G2P) PMID:21937992
- CAPN10: limited (autosomal recessive, G2P) PMID:21937992
- CBX1: moderate (autosomal dominant, G2P) PMID:37087635
- CCNA2: limited (autosomal recessive, G2P) PMID:21937992
- CCT3: moderate (autosomal dominant, Ambry Genetics)
- CCT4: limited (autosomal dominant, Ambry Genetics)
- CCT6A: limited (autosomal dominant, Ambry Genetics)
- CCT7: limited (autosomal dominant, Ambry Genetics)
- CCT8: limited (autosomal dominant, Ambry Genetics)
- CDO1: limited (autosomal dominant, Ambry Genetics)
- CELF4: definitive (autosomal dominant, Ambry Genetics)
- CHL1: limited (autosomal dominant, Ambry Genetics)
- CLDN5: limited (autosomal dominant, G2P) PMID:35714222 PMID:36477332
- CNKSR1 (connector enhancer of kinase suppressor of Ras 1): limited (autosomal recessive, G2P) PMID:21937992
- COQ5: limited (autosomal recessive, G2P) PMID:21937992
- CPSF6: limited (autosomal dominant, Broad Center for Mendelian Genomics) PMID:36800428
- CTNND2: strong (autosomal dominant, G2P) PMID:25807484 PMID:25839933
- DAB1 (DAB adaptor protein 1): limited (autosomal recessive, PanelApp Australia) PMID:33928188
- DDX17: strong (autosomal dominant, PanelApp Australia); moderate (autosomal dominant, G2P) PMID:39405200
- DDX23: moderate (autosomal dominant, G2P) PMID:33057194; strong (autosomal dominant, PanelApp Australia) PMID:33057194 PMID:34050707
- DDX39B: limited (autosomal dominant, Ambry Genetics)
- DDX54: limited (autosomal dominant, PanelApp Australia) PMID:31256877; limited (autosomal recessive, PanelApp Australia) PMID:31256877
- DENND4B: limited (autosomal dominant, PMGRC)
- DENND5B: moderate (autosomal dominant, Ambry Genetics); strong (autosomal dominant, PanelApp Australia) PMID:38387458
- DHX32: moderate (autosomal dominant, PanelApp Australia) PMID:32989326
- DHX34 (DExH-box helicase 34): limited (autosomal dominant, PanelApp Australia) PMID:31256877; limited (autosomal recessive, PanelApp Australia) PMID:31256877
- DIP2C: strong (autosomal dominant, PanelApp Australia) PMID:38421105
- DLG2: limited (autosomal dominant, Ambry Genetics)
- DMAP1: strong (autosomal recessive, PanelApp Australia)
- DNAH14 (dynein axonemal heavy chain 14): limited (autosomal recessive, G2P) PMID:35438214; limited (autosomal recessive, PanelApp Australia) PMID:35438214
- DNAJA1: limited (autosomal recessive, PanelApp Australia) PMID:30972502
- DOT1L: strong (autosomal dominant, PanelApp Australia) PMID:37827158
- DROSHA: moderate (autosomal dominant, PanelApp Australia) PMID:35405010
- DSP: moderate (autosomal dominant, G2P) PMID:33057194
- EEF1B2: limited (autosomal recessive, G2P) PMID:21937992; strong (autosomal recessive, PanelApp Australia) PMID:21937992 PMID:31845318
- EEF1D: strong (autosomal recessive, PanelApp Australia) PMID:28097321 PMID:30787422
- EEF2: moderate (autosomal dominant, Ambry Genetics); limited (autosomal dominant, G2P)
- EEFSEC: strong (autosomal recessive, PanelApp Australia) PMID:39753114
- EHMT2: limited (autosomal recessive, Ambry Genetics)
- EIF2A: moderate (autosomal recessive, PanelApp Australia) PMID:31130284
- ELMOD1: limited (autosomal recessive, PanelApp Australia) PMID:31327155
- ELP1 (elongator acetyltransferase complex subunit 1): limited (autosomal recessive, PanelApp Australia) PMID:11179008 PMID:32296180
- EMC10: strong (autosomal recessive, G2P) PMID:32869858 PMID:33531666
- ENTPD1: strong (autosomal recessive, G2P) PMID:21937992 PMID:35471564
- EP400: limited (autosomal dominant, Ambry Genetics); limited (autosomal recessive, Ambry Genetics)
- EPHA7: moderate (autosomal dominant, PanelApp Australia) PMID:34176129
- ERGIC3: moderate (autosomal recessive, PanelApp Australia) PMID:31585110 PMID:33710394
- ETS1: limited (autosomal dominant, PanelApp Australia) PMID:31160359
- EZH1: strong (autosomal dominant, PanelApp Australia) PMID:37433783; strong (autosomal recessive, PanelApp Australia) PMID:37433783; moderate (autosomal dominant, G2P) PMID:37433783; moderate (autosomal recessive, G2P) PMID:37433783 PMID:38814056
- FASN: limited (autosomal recessive, G2P) PMID:21937992
- FEM1C: strong (autosomal dominant, PanelApp Australia) PMID:28135719 PMID:33398168; limited (autosomal dominant, ClinGen) PMID:36336956
- FEZF2: strong (autosomal dominant, PanelApp Australia) PMID:38425142
- FOXP4: moderate (autosomal dominant, G2P) PMID:33110267 PMID:36301021
- FOXR1: moderate (autosomal dominant, PanelApp Australia) PMID:34723967
- FRY: limited (autosomal recessive, G2P) PMID:21937992; moderate (autosomal recessive, PanelApp Australia) PMID:21937992 PMID:27457812
- FSD1L: strong (autosomal recessive, PanelApp Australia)
- GABRA4 (gamma-aminobutyric acid type A receptor subunit alpha4): strong (autosomal dominant, PanelApp Australia) PMID:35152403 PMID:38565639
- GATAD2A: strong (autosomal dominant, PanelApp Australia) PMID:17565372 PMID:37181331
- GIGYF1: limited (autosomal dominant, G2P) PMID:31439631 PMID:33057194
- GON4L: limited (autosomal recessive, G2P) PMID:21937992
- GPATCH11: strong (autosomal recessive, PanelApp Australia) PMID:39572588
- GRIN2A: limited (autosomal recessive, G2P) PMID:35983985
- GSK3B: definitive (autosomal dominant, Ambry Genetics)
- GTF2IRD1: limited (autosomal recessive, G2P) PMID:36308390
- GTF3C3: strong (autosomal recessive, PanelApp Australia) PMID:28097321 PMID:28940097
- GTF3C5: strong (autosomal recessive, PanelApp Australia) PMID:35503477 PMID:38520561
- H2AC6: limited (autosomal dominant, G2P)
- H3-4 (H3.4 histone, cluster member): limited (autosomal recessive, G2P) PMID:21937992
- H4C2 (H4 clustered histone 2): limited (autosomal recessive, G2P) PMID:21937992
- H4C4: moderate (autosomal dominant, PanelApp Australia) PMID:35202563
- H4C6: moderate (autosomal dominant, PanelApp Australia) PMID:35202563
- H4C9 (H4 clustered histone 9): strong (autosomal dominant, PanelApp Australia) PMID:35202563
- HCN2: strong (autosomal dominant, PanelApp Australia) PMID:12514127 PMID:17931874; strong (autosomal recessive, PanelApp Australia) PMID:12514127 PMID:17931874
- HDAC3: moderate (autosomal dominant, G2P) PMID:39047730; strong (autosomal dominant, PanelApp Australia) PMID:39047730
- HECTD1: moderate (autosomal dominant, Ambry Genetics)
- HIRA: limited (autosomal dominant, G2P) PMID:33417013; strong (autosomal dominant, PanelApp Australia) PMID:25363760 PMID:28135719
- HMGB1 (high mobility group box 1): strong (autosomal dominant, PanelApp Australia) PMID:34159400 PMID:34164801
- HNRNPD: moderate (autosomal dominant, G2P) PMID:33057194
- HNRNPH1: strong (autosomal dominant, G2P) PMID:29938792 PMID:32335897
- IMPDH2: strong (autosomal dominant, PanelApp Australia) PMID:33098801
- INPP4A: strong (autosomal recessive, PanelApp Australia) PMID:20011524 PMID:25338135
- ITFG2: strong (autosomal recessive, PanelApp Australia) PMID:28397838 PMID:33083013
- ITSN1: strong (autosomal dominant, PanelApp Australia) PMID:29773874
- JAKMIP1: moderate (autosomal dominant, PanelApp Australia) PMID:26627310 PMID:27799067
- JMJD1C: limited (autosomal dominant, G2P) PMID:26181491 PMID:31954878
- JPH3: limited (autosomal dominant, PanelApp Australia) PMID:36273396; moderate (autosomal recessive, PanelApp Australia) PMID:33824468 PMID:36273396
- KBTBD2: strong (autosomal recessive, PanelApp Australia) PMID:39313616
- KCNA3: strong (autosomal dominant, PanelApp Australia) PMID:37964487
- KCNAB3: limited (autosomal dominant, PanelApp Australia) PMID:32990398 PMID:36345448
- KCNB2: moderate (autosomal dominant, Ambry Genetics); strong (autosomal dominant, PanelApp Australia) PMID:38503299; moderate (autosomal dominant, G2P) PMID:38503299
- KCND1 (potassium voltage-gated channel subfamily D member 1): strong (x-linked, PanelApp Australia) PMID:38772379
- KCND2: strong (autosomal dominant, PanelApp Australia) PMID:16934482 PMID:24501278
- KCND3: strong (autosomal dominant, G2P)
- KCNH3: limited (autosomal dominant, Ambry Genetics)
- KCNK3: strong (autosomal dominant, PanelApp Australia) PMID:33057194
- KCNQ3: definitive (autosomal dominant, G2P)
- KCTD13: limited (autosomal dominant, PanelApp Australia) PMID:22596160 PMID:29088697
- KCTD3: strong (autosomal recessive, PanelApp Australia) PMID:29406573
- KDM2A (lysine demethylase 2A): strong (autosomal dominant, PanelApp Australia); moderate (autosomal dominant, G2P) PMID:41468891
- KDM2B: moderate (autosomal dominant, G2P) PMID:36322151; strong (autosomal dominant, PanelApp Australia) PMID:36322151
- KDM5A: limited (autosomal dominant, Ambry Genetics); limited (autosomal recessive, G2P) PMID:21937992; moderate (autosomal dominant, PanelApp Australia) PMID:21937992 PMID:33350388
- KDM5B: strong (semidominant, PanelApp Australia) PMID:29276005 PMID:30217758; strong (autosomal dominant, G2P) PMID:28135719 PMID:30217758
- KDM6B: limited (autosomal recessive, G2P) PMID:21937992
- KICS2: moderate (autosomal recessive, Ambry Genetics)
- KIF21B: strong (autosomal dominant, PanelApp Australia) PMID:32415109
- KIF5B: limited (autosomal dominant, PMGRC)
- KLF7: moderate (autosomal dominant, G2P) PMID:29251763; strong (autosomal dominant, PanelApp Australia) PMID:29251763
- KLHL13: limited (x-linked, PanelApp Australia) PMID:24627108
- KLHL20: strong (autosomal dominant, Ambry Genetics); strong (autosomal dominant, PanelApp Australia) PMID:36214804; limited (autosomal recessive, LiferaOmics)
- KMT2C: strong (autosomal dominant, PanelApp Australia)
- KPNA4: limited (autosomal dominant, Stanford Center for Undiagnosed Diseases)
- KPNA7: moderate (autosomal recessive, PanelApp Australia) PMID:24045845 PMID:32179771
- LARP1: strong (autosomal dominant, PanelApp Australia) PMID:39182167
- LEO1: moderate (autosomal dominant, PanelApp Australia) PMID:38965372
- LGI3 (leucine rich repeat LGI family member 3): strong (autosomal recessive, PanelApp Australia) PMID:35948005
- LHX2: strong (autosomal dominant, PanelApp Australia) PMID:37057675
- LINGO4 (leucine rich repeat and Ig domain containing 4): strong (autosomal recessive, PanelApp Australia) PMID:33098801
- LRRC45 (leucine rich repeat containing 45): moderate (autosomal recessive, PanelApp Australia) PMID:39638757
- LRRC7: strong (autosomal dominant, Ambry Genetics); strong (autosomal dominant, PanelApp Australia) PMID:39256359
- LRRC8C: limited (autosomal dominant, Ambry Genetics)
- LSM1: limited (autosomal recessive, PanelApp Australia) PMID:31010896
- MAP7D3 (MAP7 domain containing 3): limited (x-linked, Ambry Genetics)
- MAPK1: strong (autosomal dominant, PanelApp Australia) PMID:32721402
- MARK2: strong (autosomal dominant, PanelApp Australia) PMID:39419027 PMID:39436150
- MARK4: limited (autosomal dominant, G2P) PMID:38041405; limited (autosomal dominant, PanelApp Australia) PMID:38041405
- MAST4 (microtubule associated serine/threonine kinase family member 4): strong (autosomal dominant, PanelApp Australia) PMID:33057194 PMID:36910266
- MAU2: limited (autosomal dominant, G2P) PMID:32433956
- MCM6 (minichromosome maintenance complex component 6): strong (autosomal dominant, PanelApp Australia) PMID:37198333
- MED12: definitive (x-linked, G2P) PMID:33244165 PMID:33244166
- MED12L: strong (autosomal dominant, PanelApp Australia) PMID:31155615
- MEPCE: limited (autosomal dominant, PanelApp Australia) PMID:31467394
- METAP1: limited (autosomal recessive, PanelApp Australia) PMID:32764695
- MIB1: limited (autosomal dominant, G2P) PMID:30322850 PMID:33057194
- MMGT1: moderate (autosomal dominant, PanelApp Australia) PMID:33057194
- MN1: moderate (autosomal dominant, G2P) PMID:25810350 PMID:33351070
- MRTFB: limited (autosomal dominant, G2P) PMID:37013900; moderate (autosomal dominant, PanelApp Australia) PMID:37013900
- MYCBP2: strong (autosomal dominant, PanelApp Australia) PMID:36200388
- MYCN: strong (autosomal dominant, PanelApp Australia) PMID:8470948 PMID:21224895
- NAA30: limited (autosomal dominant, PanelApp Australia) PMID:37387332
- NAV2 (neuron navigator 2): moderate (autosomal recessive, PanelApp Australia) PMID:35218524
- NAV3: moderate (autosomal dominant, Ambry Genetics); strong (autosomal recessive, PanelApp Australia) PMID:38977784 PMID:39708122
- NCDN (neurochondrin): limited (autosomal recessive, G2P) PMID:33711248
- NCKAP1 (NCK associated protein 1): limited (autosomal dominant, G2P) PMID:33157009; strong (autosomal dominant, PanelApp Australia) PMID:33157009
- NCOR1 (nuclear receptor corepressor 1): limited (autosomal dominant, G2P) PMID:27824329 PMID:30289594
- NONO: definitive (x-linked, Ambry Genetics)
- NPAS3: limited (autosomal dominant, PMGRC)
- NR4A2: strong (autosomal dominant, G2P)
- NRXN2: limited (autosomal recessive, Ambry Genetics)
- NSD2: limited (autosomal dominant, Ambry Genetics); strong (autosomal dominant, PanelApp Australia) PMID:30345613 PMID:31171569
- PABPC1 (poly(A) binding protein cytoplasmic 1): strong (autosomal dominant, PanelApp Australia) PMID:35511136
- PALS1: strong (autosomal dominant, PanelApp Australia) PMID:33073849
- PARP1: limited (autosomal recessive, G2P) PMID:21937992
- PARP6 (poly(ADP-ribose) polymerase family member 6): strong (autosomal dominant, PanelApp Australia) PMID:34067418
- PAX5: moderate (autosomal dominant, Broad Center for Mendelian Genomics) PMID:25418537 PMID:30559488; strong (autosomal dominant, PanelApp Australia) PMID:8001127 PMID:25418537; strong (autosomal recessive, PanelApp Australia) PMID:8001127 PMID:25418537
- PCBP2: strong (autosomal dominant, PanelApp Australia) PMID:38965372
- PECR: limited (autosomal recessive, G2P) PMID:21937992
- PHF12: strong (autosomal dominant, G2P)
- PHF5A: strong (autosomal dominant, PanelApp Australia) PMID:37422718
- PIP5K1C: moderate (autosomal dominant, G2P) PMID:37451268
- PLK1 (polo like kinase 1): strong (autosomal recessive, PanelApp Australia) PMID:33875846
- POLR3B: strong (autosomal dominant, G2P) PMID:33417887
- POU3F2: strong (autosomal dominant, PanelApp Australia) PMID:37207645
- PPFIA2: limited (autosomal dominant, Ambry Genetics)
- PPFIBP1: strong (autosomal recessive, G2P) PMID:30214071 PMID:35830857
- PPP1R3F: strong (x-linked, PanelApp Australia) PMID:37531237
- PPP2R2B: moderate (autosomal dominant, PanelApp Australia) PMID:25356899 PMID:39565297
- PPP2R5C: limited (autosomal dominant, Ambry Genetics)
- PPP5C: moderate (autosomal dominant, PanelApp Australia) PMID:25363768 PMID:33057194
- PRICKLE2: limited (autosomal recessive, Ambry Genetics); moderate (autosomal dominant, PanelApp Australia) PMID:21276947 PMID:26942291
- PROSER1: limited (autosomal recessive, G2P) PMID:35229282
- PRPF19 (pre-mRNA processing factor 19): strong (autosomal dominant, PanelApp Australia) PMID:37962958
- PRPF8: strong (autosomal dominant, Ambry Genetics); moderate (autosomal dominant, G2P) PMID:29847639 PMID:33057194; strong (autosomal dominant, PanelApp Australia) PMID:11468273 PMID:22039234
- PRRT2: moderate (autosomal recessive, G2P) PMID:21937992 PMID:23126439
- PSMB1: moderate (autosomal recessive, PanelApp Australia) PMID:32129449
- PSMC1 (proteasome 26S subunit, ATPase 1): limited (autosomal dominant, G2P) PMID:35861243
- PSMC3: moderate (autosomal dominant, G2P) PMID:37256937; strong (autosomal dominant, PanelApp Australia) PMID:32500975 PMID:37256937
- PSMC5: moderate (autosomal dominant, Ambry Genetics); moderate (autosomal dominant, G2P) PMID:33057194; strong (autosomal dominant, PanelApp Australia) PMID:33057194 PMID:38293138
- PSMD11 (proteasome 26S subunit, non-ATPase 11): strong (autosomal dominant, PanelApp Australia) PMID:30733659 PMID:38866022
- PTPN4: strong (autosomal dominant, PanelApp Australia) PMID:17953619 PMID:25424712
- QTMAN: limited (autosomal dominant, Ambry Genetics)
- RAB11A: strong (autosomal dominant, Ambry Genetics); strong (autosomal dominant, PanelApp Australia) PMID:29100083 PMID:33875846; strong (autosomal dominant, G2P) PMID:29100083
- RAB14: moderate (autosomal dominant, G2P) PMID:33057194; moderate (autosomal dominant, PanelApp Australia) PMID:33057194
- RAB1A: moderate (autosomal dominant, PanelApp Australia) PMID:37924809
- RAB35: limited (autosomal recessive, PanelApp Australia) PMID:36928819 PMID:38432637
- RAB5C: strong (autosomal dominant, PanelApp Australia) PMID:37552066; moderate (autosomal dominant, G2P) PMID:37552066
- RABGAP1: strong (autosomal recessive, PanelApp Australia) PMID:36083289
- RABL6: limited (autosomal recessive, G2P) PMID:21937992
- RACK1: limited (autosomal dominant, Ambry Genetics)
- RALGAPB: strong (autosomal dominant, PanelApp Australia) PMID:32853829; limited (autosomal recessive, PanelApp Australia) PMID:32853829
- RALGDS: limited (autosomal recessive, G2P) PMID:21937992
- RBBP5: moderate (autosomal dominant, G2P) PMID:39036895; strong (autosomal dominant, PanelApp Australia) PMID:39036895
- RBFOX1: limited (autosomal dominant, G2P) PMID:26185613 PMID:26749308; strong (autosomal dominant, PanelApp Australia) PMID:24664471 PMID:37962958
- RBFOX3: moderate (autosomal dominant, PanelApp Australia) PMID:24039908 PMID:35951651
- RDH14: limited (autosomal recessive, PanelApp Australia) PMID:34848785
- RFX3: strong (autosomal dominant, PanelApp Australia) PMID:33658631
- RFX4: strong (autosomal dominant, PanelApp Australia) PMID:33658631
- RGS6: limited (autosomal recessive, PanelApp Australia) PMID:25525169 PMID:38332109
- RGS7: limited (autosomal recessive, G2P) PMID:21937992
- RICTOR: strong (autosomal dominant, PanelApp Australia) PMID:39738822
- RING1: limited (autosomal dominant, PanelApp Australia) PMID:29386386
- RNU2-2: strong (autosomal dominant, PanelApp Australia) PMID:40210679 PMID:40442284
- RNU5B-1: strong (autosomal dominant, PanelApp Australia) PMID:40442284
- RPH3A: strong (autosomal dominant, PanelApp Australia) PMID:29441694 PMID:37403762; limited (autosomal dominant, G2P) PMID:37403762
- RUNX1T1: limited (autosomal dominant, Ambry Genetics); strong (autosomal dominant, PanelApp Australia) PMID:19172993 PMID:22644616
- SARS1: strong (autosomal recessive, PanelApp Australia) PMID:28236339 PMID:34570399; limited (autosomal dominant, G2P) PMID:36041817
- SART3: strong (autosomal recessive, PanelApp Australia) PMID:37296101
- SATB1: moderate (autosomal dominant, G2P) PMID:33057194
- SCAMP5 (secretory carrier membrane protein 5): strong (autosomal dominant, PanelApp Australia) PMID:31439720 PMID:33390987
- SCAPER: strong (autosomal recessive, PanelApp Australia) PMID:28794130 PMID:30723319
- SEL1L: strong (autosomal recessive, PanelApp Australia) PMID:37943610 PMID:37943617
- SELENOI: moderate (autosomal recessive, PanelApp Australia) PMID:28052917
- SEMA5A: moderate (autosomal dominant, PanelApp Australia) PMID:26395558
- SEPHS1: strong (autosomal dominant, PanelApp Australia) PMID:38531365; moderate (autosomal dominant, G2P) PMID:38531365
- SETD1A: strong (autosomal dominant, PanelApp Australia) PMID:31197650 PMID:32346159
- SF1: moderate (autosomal dominant, G2P) PMID:40987292
- SGSM3: limited (autosomal recessive, Ambry Genetics); strong (autosomal recessive, PanelApp Australia) PMID:37833060 PMID:39390489
- SHANK1: strong (autosomal dominant, PanelApp Australia) PMID:22503632 PMID:25188300
- SIN3B (SIN3 transcription regulator family member B): strong (autosomal dominant, PanelApp Australia) PMID:33811806
- SLC12A9: strong (autosomal recessive, PanelApp Australia) PMID:38334070
- SLC35F1: moderate (autosomal dominant, PanelApp Australia) PMID:33821533
- SMARCA1: definitive (x-linked, Ambry Genetics); strong (x-linked, PanelApp Australia) PMID:26539891 PMID:26740508
- SMARCA5: strong (autosomal dominant, PanelApp Australia) PMID:33980485
- SMARCD1: strong (autosomal dominant, PanelApp Australia) PMID:30879640
- SNAP25: strong (autosomal dominant, PanelApp Australia) PMID:17283335 PMID:25003006
- SNX27: strong (autosomal recessive, PanelApp Australia) PMID:21300787 PMID:23524343
- SOX12: limited (autosomal dominant, Ambry Genetics)
- SOX8: limited (autosomal recessive, PanelApp Australia)
- SP9: strong (autosomal dominant, PanelApp Australia) PMID:38288683
- SPAST: strong (autosomal dominant, G2P)
- SPOP: strong (autosomal dominant, PanelApp Australia) PMID:32109420
- SPTBN5: limited (autosomal dominant, PanelApp Australia) PMID:28007035 PMID:32732226
- SSBP3: limited (autosomal dominant, PMGRC)
- STX1A: strong (autosomal dominant, PanelApp Australia); strong (autosomal recessive, PanelApp Australia); limited (autosomal recessive, G2P) PMID:36564538
- SUFU: strong (autosomal dominant, PanelApp Australia) PMID:19533801 PMID:28965847; strong (autosomal dominant, G2P) PMID:33024317 PMID:34675124
- SYNCRIP: strong (autosomal dominant, PanelApp Australia) PMID:23020937 PMID:27479843
- TAF1C: moderate (autosomal recessive, PanelApp Australia) PMID:32779182
- TAOK2: strong (autosomal dominant, PanelApp Australia) PMID:28385331 PMID:29467497
- TCF7L2: strong (autosomal dominant, PanelApp Australia) PMID:33057194 PMID:34003604; definitive (autosomal dominant, G2P) PMID:33057194 PMID:34003604
- TCP1: strong (autosomal dominant, Ambry Genetics)
- TM2D3: moderate (autosomal recessive, G2P) PMID:40449487
- TMEM135: limited (autosomal recessive, G2P) PMID:21937992
- TMEM161B (transmembrane protein 161B): limited (autosomal recessive, Ambry Genetics)
- TMPRSS9 (transmembrane serine protease 9): limited (autosomal recessive, PanelApp Australia) PMID:31943016
- TMX2: strong (autosomal recessive, PanelApp Australia) PMID:31586943 PMID:31735293
- TOP2B: limited (autosomal dominant, Ambry Genetics)
- TRA2B: strong (autosomal dominant, PanelApp Australia) PMID:36549593; moderate (autosomal dominant, G2P) PMID:36549593
- TRPC5: limited (x-linked, G2P) PMID:36323681; moderate (x-linked, PanelApp Australia) PMID:23033978 PMID:24817631
- UBR5: definitive (autosomal dominant, Ambry Genetics); moderate (autosomal dominant, G2P) PMID:39721588; strong (autosomal dominant, PanelApp Australia) PMID:39721588
- UBTF: moderate (autosomal dominant, PanelApp Australia) PMID:28777933 PMID:29300972
- UNC13A: strong (autosomal dominant, PanelApp Australia) PMID:27648472 PMID:28192369
- UNC79: strong (autosomal dominant, PanelApp Australia) PMID:37183800
- UPF1: moderate (autosomal dominant, Ambry Genetics); moderate (autosomal dominant, G2P) PMID:33057194; strong (autosomal dominant, PanelApp Australia) PMID:33057194
- VCP: moderate (autosomal dominant, G2P) PMID:37883978
- VPS26C: limited (autosomal dominant, PanelApp Australia) PMID:31845315
- WASF1: limited (autosomal dominant, G2P) PMID:34356165 PMID:39774290
- WASHC3: limited (autosomal dominant, PanelApp Australia); limited (autosomal recessive, PanelApp Australia)
- WBP4: strong (autosomal recessive, PanelApp Australia) PMID:37963460
- WDFY3: moderate (autosomal dominant, PanelApp Australia) PMID:27008544 PMID:31327001
- WDR5: moderate (autosomal dominant, G2P) PMID:36408368; strong (autosomal dominant, PanelApp Australia) PMID:36408368
- YWHAE: strong (autosomal dominant, PanelApp Australia) PMID:36999555
- YWHAZ: moderate (autosomal dominant, PanelApp Australia) PMID:36001342
- ZBTB40 (zinc finger and BTB domain containing 40): limited (autosomal recessive, G2P) PMID:21937992
- ZBTB47: strong (autosomal dominant, PanelApp Australia) PMID:37743782
- ZC2HC1C: limited (autosomal recessive, Ambry Genetics)
- ZDHHC16: moderate (autosomal recessive, PanelApp Australia) PMID:39313616
- ZFHX3: strong (autosomal dominant, PanelApp Australia) PMID:37292950 PMID:38412861
- ZFHX4: definitive (autosomal dominant, G2P) PMID:11935336 PMID:33057194; moderate (autosomal dominant, Broad Center for Mendelian Genomics) PMID:16946494 PMID:24440720; strong (autosomal dominant, PanelApp Australia) PMID:24038936 PMID:33057194
- ZFTRAF1: limited (autosomal recessive, G2P) PMID:38641995
- ZMYND8: strong (autosomal dominant, Ambry Genetics); moderate (autosomal dominant, G2P) PMID:35916866; strong (autosomal dominant, PanelApp Australia) PMID:32530565 PMID:35916866
- ZNF18: limited (autosomal recessive, PMGRC)
- ZNF407: limited (autosomal dominant, Ambry Genetics)
- ZNF609: limited (autosomal recessive, PMGRC)

Shown not to apply (1):
- ZCCHC8 (zinc finger CCHC-type containing 8): refuted evidence (autosomal recessive, G2P) PMID:21937992

Disease: neurodevelopmental disorder
Identifier: MONDO:0700092
